# familial combined hyperlipidemia

Organism: Rattus norvegicus
Source: Rat Genome Database disease ontology annotations
Evidence codes: IEP expression pattern; ISO sequence orthology

A type of familial lipid metabolism disorder characterized by a variable pattern of elevated plasma CHOLESTEROL and/or TRIGLYCERIDES. Multiple genes on different chromosomes may be involved, such as the major late transcription factor (UPSTREAM STIMULATORY FACTORS) on CHROMOSOME 1.

Genes annotated directly (16):
- Add1 (adducin 1): ISO PMID:11775124
- Alpl (alkaline phosphatase, biomineralization associated): ISO PMID:16336518
- Apoa2 (apolipoprotein A2): ISO PMID:12738753
- Apob (apolipoprotein B): ISO from ClinVar PMID:10208479; ISO from ClinVar PMID:1431583; ISO PMID:16797745; 6 more
- Apoc3 (apolipoprotein C3): ISO PMID:15863838; ISO PMID:9062353
- Apoe (apolipoprotein E): ISO PMID:12915220; ISO PMID:17127808
- Faslg (Fas ligand): ISO from CTD PMID:15063428
- Hnf4a (hepatocyte nuclear factor 4, alpha): ISO PMID:18340007
- Lipc (lipase C, hepatic type): ISO PMID:16338252
- Lpl (lipoprotein lipase): ISO from CTD; ISO from OMIM; ISO from ClinVar PMID:10359734; 2 more
- Serpine1 (serpin family E member 1): ISO PMID:18417194
- Thbd (thrombomodulin): ISO PMID:15262191
- Tlr2 (toll-like receptor 2): ISO PMID:26497845 | treatment, IEP PMID:26497845
- Tlr4 (toll-like receptor 4): ISO PMID:26497845 | treatment, IEP PMID:26497845
- Usf1 (upstream transcription factor 1): ISO from CTD; ISO from ClinVar
- Vwf (von Willebrand factor): ISO PMID:18417194

Shown not to apply (1):
- Apoc3 : no association, ISO PMID:9812922

Identifier: DOID:13809
Synonyms: familial combined hyperlipidemias; familial multiple lipoprotein-type hyperlipidemia; FCHL; hyperbetalipoproteinemia with prebetalipoproteinemia; HYPERLIPIDEMIA, FAMILIAL COMBINED, LPL RELATED; mixed hyperlipidaemia
Parent terms: is a familial hyperlipidemia
Child terms with annotated genes: Hyperlipidemia, Combined, 1 (1)
